Cell type: Buccal epithelial stem cell, Oral mucosa
Species: Homo sapiens
Database: CellMarker 2.0
Cell Ontology: CL:0000034
Papers: Adult human buccal epithelial stem cells: identification, ex-vivo expansion, and transplantation for corneal surface reconstruction. Eye (London, England) 2011 (PMID 21941360)
Tissue: Oral mucosa
Condition: normal

Marker genes (1):
- CKAP4 (cytoskeleton associated protein 4): experiment (PMID 21941360)
